Organism: Danio rerio
Source: FishEnrichr library GO Cellular Component 2018
Set type: genes annotated to a Gene Ontology cellular component

Genes (9):
- naa10 (N-alpha-acetyltransferase 10, NatA catalytic subuni)
- naa15a (N-alpha-acetyltransferase 15, NatA auxiliary subunit a)
- naa15b (N-alpha-acetyltransferase 15, NatA auxiliary subunit b)
- naa20 (N-alpha-acetyltransferase 20, NatB catalytic subunit)
- naa25 (N-alpha-acetyltransferase 25, NatB auxiliary subunit)
- naa30 (N-alpha-acetyltransferase 30, NatC catalytic subunit)
- naa35 (N-alpha-acetyltransferase 35, NatC auxiliary subunit)
- naa38 (N-alpha-acetyltransferase 38, NatC auxiliary subunit)
- naa50 (N-alpha-acetyltransferase 50, NatE catalytic subunit)

Gene list: N-terminal protein acetyltransferase complex (GO:0031414)
